# nicotinamide nucleotide biosynthetic process

Organism: Homo sapiens
Source: Harmonizome dataset GO Biological Process Annotations 2025
Set type: biological process
Association: gene-biological process associations from curated gene annotations
Measurement: association by literature curation

The chemical reactions and pathways resulting in the formation of nicotinamide nucleotides, any nucleotide that contains combined nicotinamide. (Gene Ontology, GO_0019359)

Genes (9):
- NMNAT2 (nicotinamide nucleotide adenylyltransferase 2)
- HAAO (3-hydroxyanthranilate 3,4-dioxygenase)
- NADSYN1 (NAD synthetase 1)
- KYNU (kynureninase)
- QPRT (quinolinate phosphoribosyltransferase)
- NMNAT1 (nicotinamide nucleotide adenylyltransferase 1)
- NMNAT3 (nicotinamide nucleotide adenylyltransferase 3)
- NAMPT (nicotinamide phosphoribosyltransferase)
- NADK (NAD kinase)

Link: http://amigo.geneontology.org/amigo/term/GO:0019359
